Compound: R(+)-Terguride
Species: Homo sapiens
Database: Probes & Drugs

Targets (7):
- NFO: biochemical pActivity 7.65
- BLM (BLM RecQ like helicase): biochemical pActivity 4.35
- KMT2A (lysine methyltransferase 2A): biochemical pActivity 4.5
- LMNA (lamin A/C): biochemical pActivity 7.35
- MEN1 (menin 1): biochemical pActivity 4.5
- PTPN11 (protein tyrosine phosphatase non-receptor type 11): biochemical pActivity 4.2
- PMP22 (peripheral myelin protein 22): biochemical pActivity 4.07
